ANKRD20A4P (Homo sapiens): relations recorded in curated interaction databases

ANKRD20A4P interacts with ANKRD20A1 (BioGRID) [PMID 33961781]; ANKRD20A2P (BioGRID) [PMID 33961781]; DYNLL1 (BioGRID) [PMID 33961781, 35271311]; DYNLL2 (BioGRID) [PMID 35271311]; PRKN (BioGRID) [PMID 35256949].